Organism: Arabidopsis thaliana
Source: AGRIS AtRegNet (part 2 of 2)

DAP-seq targets, PMID 27203113, continued:
AT5G64816, DCP5-L, AT3G27540, AT3G29260, AT5G60580, AT1G69523, AT1G09580, PP2-B1, AT4G34310, UMAMIT35, AT1G76640, AT1G05990, AT5G32450, SAMC1, CST, AT4G34090, PHYLLO, GLX1, CR88, SSL3, AT3G50380, MUB1, NF-YB11, AT1G30090, AT2G24513,
OPT5, CRF1, LAC12, AT5G44830, CALS5, AT2G19385, PIPK10, GLU2, SCRL11, AT2G30890, AT1G53440, AT5G01740, CLT3, AT2G26790, CPN20, NF-YA3, AT4G31290, AT4G17430, DL1B, SAR1, HVT1, AT5G38314, AT2G28315, AT2G24625, AT2G07020,
AT1G06030, AT5G16330, ABCC12, MIOX2, AT1G12100, AT3G61826, FC1, LBD35, AT4G22545, AT2G19572, ADC2, AT4G09760, AT5G48240, AT3G10915, SBP1, DMP7, AT3G60480, LCR48, INO, AT3G21600, AT1G43140, AT4G02170, TOE3, WAT1, AT5G19430,
MIR395f, AT2G25100, NDPK1, AT1G27250, NIP4;1, DAD2, AT3G45755, PERK7, ERF104, AT1G02610, LBD2, UBQ5, AT5G52820, AT2G26450, AT1G15120, pde194, AT2G37290, AT1G54400, AT1G57610, PTM, AT1G13605, U4.2, AT1G35480, AT5G43066, AT1G56720,
AT1G68470, AT1G49390, AT2G29510, AT3G46904, PAP17, pPLAIIIbeta, AT1G50603, AT3G61118, AT5G23890, LEJ2, SQD1, LCR31, AT4G10150, AT3G10320, AT5G37910, BG1, AT2G12490, AT1G51200, AT1G32250, AT3G25810, ACR10, PPX1, RTFL21, AT1G66475, MIR781a,
AT3G46390, ATSYTF, AT1G15772, AT4G37220, ATLIG4, AT5G47830, GA1, HSFA8, AT1G48080, AT1G35120, AT3G31425, PAP1, AT4G07747, SDR2, AT3G48770, AT3G47170, AT5G43800, SAM1, AT4G18000, AT5G28500, NAC090, MES3, AT4G24170, OTP82, AT3G28540,
AT1G75880, EDA30, AT5G04120, HPR, EMB3114, AT2G40530, AT1G75810, AT4G04692, LCR49, CPK34, AT5G09850, AT5G53240, AT1G66180, AT3G01740, NET2D, AT1G08210, AT5G55896, STP1, DGK4, AT3G20898, AT1G64590, PME31, AT1G60110, AT1G10020, AT3G58300,
VTC2, AT2G21188, MIR858a, AT2G14950, AT5G53570, AT5G04000, AT4G30350, AT4G06686, AT1G35370, AT5G50170, INT2, AT1G64618, AT1G04890, MAPKKK14, AT3G55960, AT3G51340, AT3G52480, TCP2, UGT71B5, AT3G58220, AT3G20530, ITPK1, AT1G36510, AT5G18970, GIL1,
AT5G41510, AT3G46690, AT3G28400, AT3G10040, AT3G50337, RHA2B, AMT1;3, TPPD, LAX1, AT4G19500, AT1G17390, RPT2, PSAT1, AT2G41550, AT4G12820, AT5G59660, AT2G05080, SBT4.13, CGLD27, AT4G15790, AT1G09660, MIR166d, AT1G35350, AT5G60805, AT2G01600,
AT4G29690, AT2G13115, ESL1, AT2G36030, NUDX13, AT5G36010, AT5G35777, AT4G22830, AT5G27870, VFB2, RLP15, LURP1, AT2G12440, AT1G15090, AT2G28270, AT5G61260, AT3G14205, AT4G17990, AT4G14260, GRF6, AT3G31990, AT5G03480, HST, AT5G66550, AT1G49032,
HB53, PAP25, AT4G08460, MIR319b, RPP4, AT5G24070, AT5G55690, ERF6, CYP76C2, AT2G20080, CAM6, AT3G54290, AT3G54400, AT4G29790, RPT5B, AT4G04547, AT5G13770, AT1G05330, NRT1.5, AT2G14040, CIPK7, CYP72A9, AT3G01590, AT1G72190, AT1G63720,
UGT84A1, AT3G10180, AT1G49100, PREP1, AT2G03850, AT5G05365, AT3G43144, AT4G06638, AT3G09035, GDPD3, AT3G42178, AT1G76210, ILR1, AT5G08520, AT5G49945, AT1G60180, AT3G54880, RPS1, EXPA7, RAP2.1, IPT1, AT5G60680, AT1G21670, AT1G11380, AT4G39830,
AT4G06752, MEE66, AT1G15240, AT5G35195, EMB25, CAC2, NAC020, AT4G33830, AT1G72390, AT5G35526, AT4G08360, AT2G28605, AT5G62960, SCRL6, AT1G10652, BT3, LSM6B, SCRL16, HHP1, AT2G40095, AT3G49400, AT4G24590, ABCG12, NPC4, AT4G23840,
AT5G21535, AT1G20720, AT1G73230, LCR81, AT5G59360, AT3G07310, AT5G46105, LHCA4, AT5G06180, AT1G51330, AT4G13160, CCMH, ATLP-1, AT1G56090, AGD6, AT3G45760, AT3G43151, SIM, AT4G31440, AT3G30875, AT4G10080, RLP55, AT2G39610, GDU3, DMR6,
AT3G05152, AT4G06619, AT2G10950, AT4G11570, SIS3, PUB43, AT3G15900, AT5G01320, AT1G21090, IMPL2, STI, RFO1, AT4G38900, AT4G24550, AT5G23100, AT3G32975, AZG1, AT1G27190, ASPG1, AT5G58900, OBP3, AT4G27250, AT5G10390, EMB2771, AT2G32140,
AT3G52620, AT4G39280, AT5G53750, LHT2, AT1G19835, AIL7, AT1G19830, AT1G41820, AT2G38450, AT2G09860, AT1G32700, UFO, AT3G61790, BRL3, SDG20, AT5G43455, AT2G14770, AT2G39270, AT2G14980, NAC047, AT4G26820, AT2G26800, LTP, SCPL51, AT2G03910,
RAX2, AT2G28755, AT4G08450, AT5G49870, AT2G23900, AT4G08099, AT5G05600, AT1G20770, AT4G33380, SIP3, AT2G46662, AT2G15128, AT5G41614, RGP4, AT2G40205, AT4G35080, DAA1, RALFL16, AT5G63150, AT3G44510, PFA-DSP5, AT4G22730, AT4G04460, LBD18, AT1G20640,
AT4G21420, AT1G01115, BBX9, AT1G58420, AT4G02370, AT1G34770, AT2G23950, AT1G21000, AT3G05540, FLP1, AT2G41835, AT4G29710, AT1G35400, ABCD1, AT2G39670, AT3G29220, AT4G08670, CYT1, AT5G62623, WR3, AT2G22821, GK-1, AT3G51120, AT3G50210, ACC1,
AT5G63941, AT4G02310, CKI1, AT4G15080, AT5G13181, AT3G17380, NRT2.3, ALE2, AT2G02410, AT4G17483, AT2G44660, CCR1, AT1G73950, SYTD, PFA-DSP1, CEF, AT5G12150, ICU2, CYP707A3, SQE2, AT1G12938, AT2G28330, AT3G32028, SPIK, AT4G06491,
AT4G13970, CIPK13, AT2G22180, EDA39, AT2G03700, SWEET2, PRE5, AT3G25240, AT3G18535, PAP11, UGT84B1, AT5G12850, PAP2, G6PD1, AT5G19440, AT4G25433, AT5G20770, HPT1, AT3G28040, DUR3, AT1G73890, AT3G19910, ZCF37, AT3G57640, AT5G39330,
AT5G25400, AT5G42740, AT5G46720, FP3, AT2G17150, AT5G43870, MAPKKK6, bZIP42, AT5G28300, GSTF10, AT3G25485, AT3G48790, AT1G04555, TGA9, AT1G61890, AT2G13118, MYB80, CPK30, CYP705A4, AT2G44070, AT3G43990, AT4G02300, LCR15, HINT3, GH3.17,
NUDX23, AT3G08670, AT5G41320, AT1G14590, AT3G29570, AT5G62080, AT2G05590, GALS1, AT1G48590, AT3G42830, AT2G15610, AT1G23690, AT5G12010, ZKT, PHT1;6, AT5G08650, CTEXP, AT4G08340, AT5G59080, AT1G51000, FRS7, KOR2, AT3G29520, AT3G43580, AT5G24970,
AT4G27290, RLM1, AT1G62790, SRO3, RHM1, AT5G42110, AT4G06654, AT3G23530, AT1G36730, AT1G78310, AT3G11740, AT1G62370, AGL21, AT1G63410, AT1G44180, AT5G47050, HRS1, AT1G29520, ELP, AT1G54095, AT1G32710, JR1, AT1G65780, AT5G26720, AT1G07650,
AT3G44717, RGTA2, XEG113, AT2G05765, AT1G65130, CSN5A, AT5G28070, AT1G62181, TBL1, AT2G45720, AT2G06280, AT1G43781, emb1579, MDP40, AT2G22460, TBL9, HO4, HTA7, SCRL27, AT1G30550, MKK9, AT3G45638, AT5G67265, AT3G54730, CRP4,
AT3G23840, CYP71B8, AT4G36090, GSTL2, UGT84B2, AT3G30170, AT5G03795, AT2G24380, AT2G31090, PIP2;8, AT3G10575, FAO3, AT3G21480, AT5G56325, AT3G51110, AT1G67250, AT5G15780, GSL12, AT5G20220, SCPL32, AT2G43140, Cand3, AT4G37080, AT5G58950, AT4G03811,
AT4G16500, AT1G69550, AT1G26970, MUM4, AT4G30230, LRS1, AT5G47540, HA1, AT2G01550, AT5G55125, AT3G49820, AT5G37740, BES1, AT2G28810, XPB1, MAKR5, GA20OX2, UPS2, AT3G55230, AT1G78930, AT2G01680, AT5G50370, AT5G35800, AT3G50320, S6K2,
EXL3, JAZ3, AT2G25550, RWA1, AT5G02940, KT5, AT2G13190, AT1G69660, AT1G76740, AT4G28770, AT1G30600, AT2G28660, AT1G36975, AT2G41231, EC1.5, BLH4, AT5G44286, AT1G68980, ZFP10, GR, AT2G18042, NPC6, AT1G60060, AT2G05390, AT4G06636,
AT1G44810, AT4G35270, EXPB2, BAC2, ELF4-L2, AT3G28820, AT4G04293, AT5G25280, AT3G30849, AT3G04445, SFR2, AT3G13410, AT2G37130, TPS11, AT1G12250, AT1G64065, AT2G17530, AT2G07210, AT5G60090, PUP4, AT2G40820, AT1G26320, AT5G27690, AT1G37120, KIN10,
AT2G05420, GAMT1, AT1G27210, PAP26, AT1G17147, BXL1, AT4G13500, AT5G14970, AT5G45640, TMO6, AT1G76670, AT3G48390, ZTL, AT4G29100, AT2G32280, AT4G04300, AT1G24300, AT1G21530, DEG2, AT5G40270, AT3G22050, PAP6, ARP6, AT5G57120, PLP4,
RRC1, AT1G54430, AT5G58370, AT1G22200, AT5G29053, TBL23, NTT, SHL1, AT5G16470, AT3G18580, CRK6, AT4G08035, AT5G57500, AT2G03920, NGA3, AT1G22520, STP14, TAS1B, scpl6, AT2G20410, CPC, AT1G65900, AT3G44810, AT1G58400, AT1G34320,
VCL1, AT3G44205, RIC6, AT5G27606, AT5G19890, AT3G08960, ADF3, AT4G29390, AT3G45555, AT4G08351, AT1G76600, AT2G14880, XYL1, AT5G65040, AT5G28937, AT5G37240, AT1G29200, AT5G28065, MIR2111a, AT4G08107, GTB1, AT5G38037, AT1G22170, AT4G26170, AT1G77765,
AT4G36850, AT3G16200, AT3G43832, AT4G37290, FUT11, AT1G32049, AT5G01542, AT5G24350, ARV2, AT4G18340, AT5G50361, AT1G78400, AT2G12400, AT3G03940, AT1G19660, AT1G23500, AT1G36200, AT4G08260, XI-I, LCR29, MYB55, AT1G66790, AT3G62580, AT1G63100, AT5G65380,
AT2G07790, AT4G09190, MBD7, AT3G14580, AT5G35240, AT1G75210, AT4G13760, AT2G11140, TCL2, AT1G74350, AT4G11190, AT3G18300, AT5G23870, MIR399a, AT4G33960, AT1G23460, CYP71A27, AT3G57950, PnsB4, ACX4, AT2G04036, AT1G35181, AT3G13020, AT3G32914, AT2G12630,
AT2G16015, AT3G01142, EMB2247, AT4G14190, LAS1, AT4G34770, AT1G32670, AT3G30848, CPSF100, MIR157a, AT4G33040, AT4G10370, AT3G15700, AT5G15790, MIR822, MC3, ZW9, AT5G43950, AT4G15670, NF-YA7, AT1G80930, AT5G19729, AT5G37590, AT4G16240, AT2G44420,
SON1, SIGA, AT1G51720, AT5G06060, AT2G38480, TBL12, SSP, FU, HAC2, AT3G43880, IMPA-2, RAB7A, AT4G16530, AT4G32950, AT2G37840, AT4G37432, AT4G18940, HSD6, AT1G42250, AT1G08040, AT5G55060, AT5G28820, AT5G06610, IGMT3, AT1G08530,
P5CS1, AT5G62110, CXIP1, AT1G75717, AT1G34240, AT5G37872, AT5G37072, MYB99, AT3G59910, AT5G24610, BLH7, PLAT1, UBP15, AT1G51172, WOX1, AT4G01150, IMS2, TMN7, ZDS, 5PTASE11, AT1G43835, MYB0, LBD37, AT3G20640, DAG1,
PUB15, BGLU31, XND1, AT1G12310, DRNL, AT5G17010, AT4G36610, AT5G20870, AT2G17695, AT3G50050, AT3G28985, AT2G44210, AT2G06910, HXK1, AT1G35870, AT5G32060, AT2G19780, WIP1, AT1G36620, AT3G20705, AT4G28350, MIR867, Tudor2, RL6, AT3G07690,
AT3G04050, AT5G46150, RIK, AT1G28695, AT5G02550, AT2G07570, AT5G25451, AT5G51340, AT2G17630, APR1, AT1G10740, AT2G17000, AT1G01440, AT2G22425, AT1G05930, AT3G04590, BMY3, AT1G72220, MOS14, AT5G24775, AT4G05631, AT3G28350, AT2G07530, AT5G25625, ARFB1B,
AT5G55010, AT1G13920, AT1G53640, AT1G30260, GLK2, AT5G37540, WRKY30, AT4G36052, AT1G35183, CUTA, AT4G00990, AT5G35710, AT1G43030, AT2G12083, AT1G74830, AT4G15710, AT3G25013, AGL61, AT4G04130, AT2G42490, BAN, EXPA4, AT5G61100, AT2G20600, AVP1,
VSR2, sks3, SWEET13, SWN, AT2G11610, AT5G24570, ESR1, NIP3;1, AT1G45248, AT3G44610, AT2G20330, AT4G05584, AT1G51130, RD19, AGL96, AT1G28640, AT4G38810, MIR395b, AT1G11090, AT4G04480, AT1G32690, AT1G14960, AT3G26990, PEX5, AT1G63430,
AT4G33890, VAMP727, AT5G27970, AT1G78355, AT5G67140, AT4G12915, YUC3, QSOX2, AUG5, AT5G35775, AT1G56030, AT3G52100, ETP1, AT4G08692, ARI10, AT4G16060, AT5G05570, AOC1, AT1G04340, EXPA15, AT2G29040, AT5G17680, AT1G30320, AT4G32870, AT1G43630,
LAX3, AT4G03976, AT1G14390, AT3G11600, MDAR4, AT1G35535, APK2A, AT3G29734, GL2, AT4G22120, AT3G44710, LCR26, AT5G56040, AT1G06480, AT5G25580, AT3G21410, AT5G10760, CLASP, AT3G26350, AT2G45230, PAP19, AT4G08380, PAP15, QS, AT5G28497,
SPX2, MEE14, RAP2.4, AT3G02710, AT5G13340, AT1G24686, AT3G15200, HMA2, PID2, AT1G70220, AT2G45120, CHR17, PnsB2, AT1G50000, AT5G05820, AT1G09010, TBL2, AT5G17130, PMT5, AT1G19485, PP2C74, SYP21, AT3G21215, AT5G33300, ARV1,
AT5G50150, AT1G34070, SRG3, AT1G67540, RHD4, AT4G27415, RPA1A, TRY, CRK, WRKY46, AT3G29180, MYB57, AT5G35475, AT4G11040, TTN5, AT4G34380, AT3G29431, AT5G40810, AT1G42470, SK19, AT1G52325, EXO, AT4G08490, AT3G15980, AT4G36210,
COPT2, LOG4, AT3G07840, GYRB3, AT3G55890, RBL12, NAC048, ATS, AT5G23760, AT2G35090, AT5G38210, RR24, LCR62, HMA3, AT3G61610, NRPD2B, HMGB2, EMB2753, AT2G39750, AT5G65685, LCR56, AT1G35210, AT4G28260, AT3G20395, AT3G25719,
AT2G03960, AT4G18840, AT5G19025, CYP71B23, AT1G49520, AKINBETA1, AT2G33520, AT5G16130, AT4G16810, AT5G18700, CYP90D1, MYB84, AT2G37420, KAT3, AT4G14980, AT5G49800, SUN2, WRKY29, AT1G43040, AT4G08022, AT3G42052, ZIP2, PTL, AT4G30450, SAUR9,
KEA3, LNG1, NPC2, AT3G58290, AT5G18940, CRD1, AT5G65274, KAT2, AT5G13548, AT2G01820, SPDS2, AT2G08986, VPS24.2, GSL04, AT2G20724, AT2G06980, AT1G30475, HCF136, AT3G28611, AT1G02305, AT1G21920, AT1G17270, CIP4.1, AT5G06670, PNG1,
KP1, AT4G19160, AT5G05190, CRF11, AT5G43100, AT2G11440, AT3G50090, AT4G23860, IREG2, AT4G13505, AT4G09100, ROT3, YUC1, AT3G29755, AT4G06700, FAR4, RbcX1, AT1G70470, AT4G20800, ATL15, MAT3, AT1G64710, AT3G11370, CYP71B25, CBL5,
AT2G05950, AT4G12617, AT5G48280, AT5G03370, AT4G36430, AT1G42530, AT3G14431, AT1G04850, AT3G08520, AT1G61960, AT3G14920, MIR166a, PC-MYB1, PFA-DSP2, AT5G04970, AT5G46080, AT1G34740, CSLD6, AT5G24260, AT2G11890, AT1G28002, CAC1, SAL2, AT1G53100, AT3G28770,
AT1G53380, AT1G70944, AT1G30340, AT2G14110, J20, AT2G27320, HCF109, HSFB4, AT5G50290, MAP18, HDG7, YUC8, PDLP8, XIH, AT1G14890, AT2G39440, AT2G05082, AT5G02460, AT5G50805, OBP1, TLP11, AIL5, HMA4, AT1G42350, HYH,
AT4G10895, AT5G64270, AT5G31821, ZIP4, ATMAP65-6, AT5G48675, AT2G35360, TET7, AT2G40400, AT3G19200, NIT1, AT4G09587, PEPR2, TT1, AT2G01990, DOT5, AT5G44300, NTT1, FRA3, AT3G22142, AT2G12325, SPX1, AT5G35605, AT2G18860, PE11,
AT1G17830, DEAR3, AT2G24692, MYB118, AT4G30240, AT2G26690, AT3G45660, AT3G15300, AT1G43330, AT5G13920, HAOX2, CB5-C, AT1G21540, AT1G53635, PXY, AT5G10580, AT3G13980, FMA, AT2G11460, MYB116, AT2G26695, AT4G14743, AT1G42420, TTL2, TPR7,
AT3G15750, AT3G44590, CID12, AT1G19397, AT1G32970, AT1G43415, BSK2, AT2G16040, AT1G71866, AT1G12630, AT5G01110, AT3G54040, NRT2.7, AT3G19595, AT2G37730, LCR12, AT1G07485, AT2G46040, AT4G36520, AT3G14172, AT1G68710, FPF1, BAS1, FLA15, AT5G26620,
AT4G08347, AT1G13130, SPI, HXK3, AT5G65220, AT5G06030, AT5G19221, AT4G11170, AT2G35859, CID10, AT4G39925, ATN1, EXPA9, AT4G31130, AT4G13030, AT5G07730, AT1G32580, UBC23, AT2G18980, NUDT21, AT3G08820, PAL2, AT2G45500, AT3G26890, AT2G41270,
AT3G25700, AT1G35640, AT5G57950, AT3G10610, CIPK23, EMB2773, WRKY47, AT2G22960, AT3G44215, RR17, AT2G17940, TCP5, AT1G23390, AT3G62570, BXL3, AT3G62350, PHR1, AT2G16990, AT5G38195, AT4G21910, MYB28, AT3G06640, AT4G01703, SOL1, AT1G24068,
AT1G63300, AT2G06920, PDF2, AT3G04490, AT5G49710, AT5G46890, AT1G30200, AT5G51670, AT5G28773, AT4G22517, AT2G36340, NRT1.1, AT3G28950, AT5G46040, AT2G25360, FC2, AT2G16895, AT1G23140, AT5G45310, GSR 1, AT5G64710, SVB, FAF2, AT4G36000, ATL3,
AT3G24000, AT4G28830, AT4G13575, NiaP, RBL3, AT1G27671, PSD2, MIR419, AT2G07110, SUE4, AT1G04500, AT1G28530, DRD1, AT5G62730, AGL83, AT1G30190, AT1G34097, AT2G07704, SHP1, AT5G04780, SERK4, AT3G46800, AT5G22070, AT4G22230, AT5G44690,
AT2G04280, GH3.9, AT1G65710, LOS2, AT4G03290, AT4G30470, NRAMP3, RTFL12, AT1G16760, HLS1, AT3G21710, LHT1, PHT1;4, AT1G02660, LEC2, AT1G22460, AT5G20160, GGT2, EIL2, SEC5B, HP6, CPK21, DFC, AKN2, AT4G10630,
AT5G38900, RUP2, AT1G42610, AT3G33103, AT5G28720, KINESIN-12B, AT1G35410, AT3G05640, AT1G15370, TPS04, AT3G53950, scpl20, AT4G09300, AT2G41905, AT4G18692, AT5G50100, EMB2794, AT3G54802, MIR157c, AT1G31910, AT4G08871, AT5G16800, AT3G15604, AT5G25990, AT2G32760,
AT5G54010, ERF14, GSNAP, AT4G03945, AT1G78800, LAX2, AT1G66000, AT4G28840, AT5G56460, AT2G16050, AT5G26270, PAA1, AT1G26180, PDK, AT1G42400, BIGYIN, AT5G40960, ATCSLC08, AT1G72500, ABCG30, AT4G13615, AT5G17650, AT1G35250, ENT7, AT3G29620,
AT5G04920, AT4G39190, WRKY64, AT3G05560, AT1G36290, AGL20, AT4G24630, AT5G27930, TBL37, AT5G26617, AT5G12980, AT4G08780, AT3G30839, AT5G03400, HCF101, AT5G46680, AT5G10570, SRP3, AT1G25550, AT3G05410, AT4G16940, PMAT2, LACS4, AT2G11820, SKOR,
AT5G64572, AT1G34060, E2F1, AT2G42955, AT4G06537, GALS3, PTAC12, AT5G57400, AT4G08630, AT5G34847, eIF6A, AT2G45540, AT5G33370, AT2G38255, AT3G49210, SYP41, iqd32, AT3G29610, AT2G28360, AT3G30213, SWEET1, AT5G03330, AT1G61320, CCR3, AT4G36648,
AT5G42720, MYB34, AT3G42542, AT1G36520, AT3G58640, NIK3, AT1G27090, BTI2, NIP7;1, ARFA1F, EFR, NAMT1, SLO1, AT1G02110, AT3G50850, ELM1, AT5G37017, AT3G44830, AT5G10920, AT5G12350, AT3G57310, AT3G02460, UBC33, AT2G14605, MBP2,
SYP61, AT1G16790, AT4G21060, eEF-1Bb1, ACO1, PTAC15, AT2G03900, AT1G68570, AT1G19715, AT3G28650, AT1G51290, CYS1, AT1G68140, AT3G30211, AT3G22750, AT2G28790, AT5G27700, TDF1, MYB83, SWA1, AT3G63233, AT3G24093, ROPGAP3, UMAMIT11, AT5G22090,
SYN4, AT1G01180, AT1G70010, TCP15, TOR1, AT2G11280, MIOX4, UBQ1, MIR160a, AT1G68040, AT4G12423, AT3G02620, AT1G04840, AT2G44970, AT2G27935, AT4G26190, CYP708A2, AT3G55920, AT5G03545, CYP716A2, AT4G14368, PDLP2, Cand2, AT2G26860, AT3G57170,
AT1G36732, AT3G26100, AT3G21320, NIA2, ATHAL3B, SCN1, AT1G52211, TAAC, HBT, AT5G45740, AT1G43020, AT5G43620, AT4G00590, AT3G43442, AT5G47920, AT1G68730, AT1G70030, NF-YA2, HEI10, 4CL5, FLA18, AT3G30705, AT3G08680, MYB59, ROXY1,
UGT84A4, DOF2.4, CRR42, TCP4, PP2-B14, AT5G50175, AT1G30640, AT2G28980, SUS3, PSAH2, AT1G71850, WRKY39, AT1G12660, RHA1A, FRO2, AT4G10510, ESK1, AT1G44970, AT1G78260, AT2G45220, AT5G52065, AT1G72700, AT2G04925, AT4G16030, AT5G48650,
PMEI1, AT5G12450, AT2G03505, ACS6, AT3G47200, MYB25, NUDX14, AT4G10010, AT3G47800, CAT3, LPP3, AT5G25050, AT2G06541, AT4G25235, PROT2, AT2G22807, AT3G46840, AT5G47160, AT4G07803, AT5G08250, OPT7, AT3G31930, AT4G36230, PRA1.F4, AT5G53500,
RTFL7, AT2G11020, SKS2, PRMT4A, AT2G04930, KAN, AT3G07750, BOP2, AT3G06160, AT5G41110, AT1G21590, SMC3, MEE57, ABCG4, AT1G60230, AT1G15770, AT2G34060, PNM1, AT1G68400, AT5G26220, AT3G06590, AT2G31730, AT3G12835, AT2G24205, AT4G11800,
AT1G20530, RTFL15, AT1G34440, AT3G26700, AT2G15250, AT1G79950, AT5G44940, SEC8, AT2G27790, AT5G27280, AT3G61410, AT2G36402, AT5G07020, bZIP1, MP, AT4G03800, AT5G28885, TAPX, BBD1, INDH, AT3G33494, HMGB1, AT1G65160, AGP12, AT5G53220,
REV, IQD19, AT1G52342, PRK2A, AT4G02487, TUB8, AT2G05530, tny, AXR3, AT2G19130, HAC5, PRMT7, AT3G07620, AT3G03700, AT2G17556, CARB, AT3G29791, CYP707A2, YSL1, UKL2, AT1G48580, AT1G47410, AT3G46270, AT5G33406, HBP5,
scpl22, AT1G48740, UMAMIT31, GCL1, AT3G45500, AT2G41745, AT4G22630, AT1G47880, AT1G70050, AGL42, CUC3, AT2G05435, RLP16, AT3G27800, MIR169c, AT1G29090, AT2G17970, AT2G38090, MCM3, RAD52-2, AT2G40815, AT2G43610, AT4G39360, COBL1, AT2G41050,
QQS, AT5G24735, AT1G70270, PAP10, ABCG34, AT3G45700, AT1G34350, AT2G28200, DEG15, AT3G60980, AT5G62970, AT2G36330, AT3G47250, IBR5, REV3, ABCI21, NTMC2T4, AT5G09670, AT3G45275, DNF, AT1G71060, AT3G26510, MORF4, AT1G65990, BSL2,
AT1G64830, CHX6B, SCD1, RGD3, STY46, DFL1, AT1G09710, AT3G58110, AT3G29152, AT4G39530, AT4G37820, AT5G48605, RKL1, AT3G43660, AT5G28760, AT1G37080, AT5G37170, AT4G27850, ETR2, AT1G19390, AT4G14990, AT1G35050, AT2G23070, WRKY58, SUMM2,
AT1G15015, AT5G28960, FUM1, AT1G74120, NIT3, MIR414, AT2G25697, AT1G35590, AT4G16150, AT2G31625, AT3G28780, SP1L3, AT4G08151, CYP78A9, AT5G16720, PCR11, AT2G05995, AT3G33058, AT3G22810, GDPD6, Phox1, AT3G28980, DNMT2, AT2G31218, AT4G39780,
AT5G48657, AT2G10870, OXS2, AT2G03950, ECT6, AT4G27220, AT1G36270, AT5G42825, AT4G18030, PERK5, AT4G25400, RBL14, AT4G27580, AT4G08720, RGP2, AT4G24970, AT2G04340, AT3G52690, AT1G72350, PCAP1, TPPH, PP2-B5, SIZ1, AT5G11412, BME3,
AT5G42360, AT4G15690, AT2G45126, AT3G27999, PGAZAT, AT2G30600, AT5G57130, AT4G16380, CHR5, AT3G26760, NAC004, AT5G24600, AT4G35655, GLR1.3, AT4G10450, AT5G64420, AT2G44280, AT2G33160, CRF8, AT3G53630, AT5G01380, AT3G44093, TRFL2, AT4G14548, AT1G48390,
AT5G61470, AT5G35926, AT2G15750, AT3G28900, AT5G41120, CLE8, NAC074, AT4G01530, VIT1, LACS9, SNRK2.10, DOF4.4, PAC1, AT3G42798, AT4G08134, AT3G62907, AT4G13992, EDR1, AT2G13170, AT3G50560, AT3G05830, AT1G67328, AT5G49950, AT3G49060, AT4G19829,
CYP71A26, AT3G61950, AT5G35610, AT5G18470, AT5G26290, AT5G64820, CYP82F1, ATHM3, AT5G37570, PAP9, WRKY22, AT4G18180, AT5G66817, AT2G11180, SOB5, AT5G36223, TFL2, AT3G31314, LGT5, AT5G28050, CYCH;1, NF-YC11, AT2G06296, AT3G43025, AT1G32980,
AT3G24450, OVA9, NADK3, RGE1, ALMT6, AT1G61930, AT5G22890, AT3G15970, AT5G33253, PP2-A11, AT1G72170, AT5G06010, bZIP7, AT2G04235, AT1G20735, AT3G19002, AT2G01010, AT4G10540, MYB100, CNX1, AT1G29120, AT4G15242, AT1G62420, AT1G43145, AT2G04290,
AT2G30230, AT2G38970, AT5G57000, BBX29, AT1G40470, MEE34, PFA-DSP4, ATG3, AT3G56760, AT4G39930, SR1, AT1G15030, AT1G77820, AT2G20400, AT1G55750, BG3, AT2G07160, AT3G46370, AT3G52500, AT4G18380, MYB62, HD2B, AT5G56061, AT5G56240, AT3G48370,
AHL19, AT1G77520, AT1G19200, TDT, BASL, GUS1, AT1G36925, CYP82C3, HEMA1, AT5G12900, AT5G62570, AT5G17340, ARPC4, IBH1, AT1G56385, AT4G23103, AT5G65600, AT2G45610, OCT6, DGK1, AT2G06450, AT1G58280, AT4G01455, AT2G10790, AT4G20150,
IPT5, UBC6, AT2G19806, AT5G22990, MAP1A, TIM, AT3G21470, AT2G20270, HAOX1, AT2G47500, AT2G47560, AT1G30473, AT5G33420, SRT1, AT5G56075, AT5G46871, AT2G16535, AT3G11890, AT1G64530, AT2G36792, AT1G37113, AT1G51410, AT5G06730, AGAL2, LCR75,
CHC1, AT1G15790, AT1G05020, ZIP8, AT1G22010, AT1G53180, AT1G27260, AT5G39540, AT3G42620, AT3G42320, AFH1, EMB1895, AT4G19191, ABCI11, AT1G04960, AT1G51340, AT1G53025, AT4G35870, BEN1, LSH3, AT4G08593, UMAMIT36, AT2G26190, AT5G40020, AT1G34010,
SHA1, XTH1, AT2G17110, AT1G33880, AT2G11462, CSLG2, RUXF, AT1G28920, OLEO3, SPK1, ILR3, IBR3, UGLYAH, BBX12, AT5G35810, ACR4, SRO4, UBQ3, AT3G25610, CML41, AT5G27860, LOX1, CIPK5, NPR3, CNGC14,
AT1G16510, PEX14, AT1G77525, AT1G67700, PSAT, AT1G68670, ACA.l, AT2G27270, MUR4, AT1G36450, AT5G38975, AT5G50050, AT3G25630, AT5G15880, BLH5, AT5G43420, AT4G12680, GLR2, PI4K GAMMA 7, AT4G11350, AT5G39890, AT1G66235, AT4G38980, PRMT4B, BON3,
AT4G19410, AT5G35601, bZIP2, CSLC12, ORP1D, GolS2, AT4G22000, AT3G04250, AT1G49560, FBA2, ALPHA-SNAP1, SADHU5-2, HMGB6, AT1G33020, RAP2.10, AT5G17210, AT3G04350, AT2G30020, CBSX3, AT4G14380, AT2G20320, ETC1, RNS1, AT5G57815, AT2G40390,
AT5G27230, MYB48, TCP8, AT3G31960, AT3G11850, PGL4, EMB1030, MYB56, AT5G36226, AT3G31373, AT1G74330, AT2G41620, BBX30, AT5G60840, AT5G33260, AT1G36190, AT5G09430, BGLU28, AT2G39950, AT3G29774, PDE320, AT2G41190, KAS III, AT2G19582, AT3G53342,
PHT4;2, AT4G28140, NAGS2, TRM34, IDL4, CPK31, MTM2, SAR1B, AT4G01328, AT1G10160, AT4G18280, GC1, BCA4, AT2G23300, AT3G23160, AT3G41761, CCA1, AT5G35207, MED22B, AT1G14210, ATPC2, AT3G19850, AT5G55560, AT4G17440, CKB1,
AOP2, AT5G45428, KCS18, AT1G27330, AT1G35920, RIP3, AT1G76830, AT5G23600, AT1G04030, AT3G04820, CYP79B2, TLP1, ckl4, PBC1, AT2G25720, AT3G24240, AT5G35370, AT5G06740, AT5G51920, ARF3, AT1G43777, PIN8, ELF6, AT2G29300, AT1G42595,
CYP705A12, BETA-UP, CYCA2;1, PUB24, MEE39, SCRL10, GPAT6, AT3G48830, AT4G40050, AT4G32050, AMT1;5, AT3G50570, CLA1, AT3G21390, GSTU16, AAP3, ANNAT1, AT4G12520, MIR156c, YUC2, AT5G64160, AT4G32700, AT3G11150, AT1G30760, AT1G76350,
GH9C3, AT1G60010, AT1G12540, PRS2, AT2G39590

Transcription factor: AT2G40260
